negative regulation of granulocyte macrophage colony-stimulating factor production (GO:0032685)
Homo sapiens, miEAA, GO Annotations indirect mature

microRNAs (32):
hsa-miR-6819-3p, hsa-miR-216b-5p, hsa-miR-501-5p, hsa-miR-6781-3p, hsa-miR-7109-3p, hsa-miR-6505-5p, hsa-miR-4637, hsa-miR-6787-3p, hsa-miR-627-3p, hsa-miR-4695-3p, hsa-miR-6877-3p, hsa-miR-588, hsa-miR-6736-3p, hsa-miR-6749-3p, hsa-miR-548s, hsa-miR-4763-3p, hsa-miR-4435, hsa-miR-130b-5p, hsa-miR-2682-3p, hsa-miR-6792-3p, hsa-miR-1207-5p, hsa-miR-7844-5p, hsa-miR-340-5p, hsa-miR-6817-3p, hsa-miR-4691-5p,
hsa-miR-7150, hsa-miR-4701-5p, hsa-miR-4753-3p, hsa-miR-3187-3p, hsa-miR-4736, hsa-miR-216a-5p, hsa-miR-6809-3p
